Organism: Danio rerio
Source: singleCellBase
Tissue: Retina

Markers, PMID 33004674 (6):
- atoh7 (atonal bHLH transcription factor 7)
- btg2 (BTG anti-proliferation factor 2)
- foxn4 (forkhead box N4)
- gadd45aa (growth arrest and DNA damage inducible alpha a)
- gadd45ab (growth arrest and DNA damage inducible alpha b)
- gadd45ga (growth arrest and DNA damage inducible gamma a)

Cell type: Neurogenic cells, Retina
Subtypes: Neurogenicrpcs
Papers: Gene regulatory networks controlling vertebrate retinal regeneration
